# cyclovalone

Organism: Homo sapiens
Source: Probes & Drugs

Targets (8):
- AMPC: biochemical pActivity 4.05
- KMT2A (lysine methyltransferase 2A): biochemical pActivity 4.65
- NFKB1 (nuclear factor kappa B subunit 1): biochemical pActivity 5.37
- JUN (Jun proto-oncogene, AP-1 transcription factor subunit): biochemical pActivity 5.14
- MME (membrane metalloendopeptidase): biochemical pActivity 9.19
- TGR: biochemical pActivity 4.2
- MEN1 (menin 1): biochemical pActivity 4.65
- NOD2 (nucleotide binding oligomerization domain containing 2): biochemical pActivity 5.0
